STAMBPL1
Homo sapiens, Harmonizome dataset Pathway Commons Protein-Protein Interactions

STAM binding protein-like 1.  (NCBI Entrez Gene Database, 57559)

Link: http://www.ncbi.nlm.nih.gov/gene/57559
Set type: interacting protein
Association: protein-protein associations from low-throughput or high-throughput protein-protein interaction data
Measurement: association by data aggregation

Genes (518):
PITPNB, NUP50, SMC2, RALA, COMMD3, STAT3, CADPS2, LRCH4, SMG1, TRAPPC3, TM9SF1, SEC61A1, MAPK3, SNPH, DOCK1, VPS29, STX16, KIF1A, TRIP13, PLEKHG3, RAB11B, MOSPD2, USE1, ELMO3, HOOK1,
PPM1A, PRKAR2A, PLS1, ERGIC3, TRIM28, DYNC1H1, STX3, ECSIT, AP3D1, A2M, SMAD2, ARHGAP8, RAB14, SDF4, USH1C, SMC4, FLOT1, SCAMP2, TOM1, LGMN, SYNJ2BP, SEC23A, RAN, SWAP70, MAPK14,
DGKQ, PSEN1, AP1G1, PLEKHA7, TP53BP2, PHC1, UBE2N, YWHAQ, SEPTIN9, STXBP3, DOCK6, CKAP5, RAB5B, ARCN1, RRAS2, ARL2, EIF2B2, DCTN2, TNFAIP8, SEPTIN10, RALB, GRB2, RTN3, SNX1, ZWILCH,
ATP6V1G1, EXOC5, RANGAP1, KIF2A, SCAMP3, FRMPD3, BMI1, GNAI3, VASP, GDI2, TXLNG, PDCD6IP, HTT, SLC30A9, CCDC158, STX17, SNX3, PLEK2, PLIN3, BLOC1S5, EPS8, TJP1, GAA, UCHL3, CHMP1B,
KIF5B, SCAMP1, EPHA2, CHMP2A, AKT1S1, SCFD2, COPZ1, RAP1A, VPS26A, STAT1, TLN2, DUSP3, MTOR, ARF4, PPP2CA, NUDC, TAGLN2, SCFD1, COPG1, EPS8L3, RABL6, ANXA5, CANX, NIBAN2, PRKAB1,
ATM, EHD4, CSNK1A1, PRKAG1, EXOC6, WASL, ATP6V1C2, VPS4A, STX12, UNC93B1, BET1, MAPK1, DYNC1LI2, ATP6V0C, SGK3, PDCD4, PPP5C, EXOC3, PLEC, RMND1, IST1, AP1M2, VPS33B, CSNK2A1, GNAS,
SYK, MAPKAPK3, RSU1, STAM, MKI67, RACK1, MOV10, COPB2, CLTA, SFT2D3, VPS37B, KLC1, PRKDC, ANXA4, PPP4R3A, CDC37, ANXA1, KIF4A, RIF1, SEL1L, GSK3B, RANBP1, MAPRE1, PLA2G4B, NRAS,
TBC1D4, PPP1CA, RPS6KA5, SEC61B, NSMCE3, CHD4, EXOC4, MARK2, GPRC5A, YWHAE, ABR, JAK1, BAZ1A, MAPK8IP3, VAMP8, SNX2, CSNK2B, CHD7, LMO7, FLNB, CISD2, HSPA1B, GOLPH3, VAPA, TAP2,
PCGF2, SEPTIN2, RAB9A, GBF1, CDK4, AGK, SPTBN1, RAPGEF4, TFRC, TRAPPC4, ATP6V1D, ANXA11, PLEKHA2, COG3, PTP4A1, ARAP1, EXOC7, VAC14, SEPTIN8, CLTC, ASAP1, EIF2B5, DST, GOLIM4, CNPY3,
PITPNA, GIGYF2, MAST1, PLA2G4A, SEC31A, KLC2, CLINT1, NAPG, LAMP1, ANXA7, VTI1A, RHOT2, SAXO6, FER, SMAD7, SFN, CASK, H1-1, CCND1, VPS28, ACAP2, ANXA9, KIFC1, WASHC2A, RSF1,
KLC4, PPP1CB, IPCEF1, SKP1, EHD1, PRAF2, VPS18, RNF2, RBX1, WASF2, SIGMAR1, RAB19, OSBPL10, BCAP29, DOCK5, ANXA6, PRKCD, STX5, RAB5C, RAB3GAP1, ATP6V1C1, RING1, CBX4, YWHAZ, OTUB1,
HCFC1, ERLIN1, MYO7B, GOPC, RAB2A, PHB2, STARD10, PDS5A, ZW10, HLA-C, PLEKHA5, PDS5B, DIAPH1, SHB, ANKRD11, EIF2D, DNMBP, SNX5, CSNK2A2, CDK5, SEPTIN11, PPP1R9B, FGD4, RAB23, SMC3,
HMX2, AP2B1, CDK1, CHP1, RHOT1, SNAP23, ARL6IP1, COPE, XPO4, NCAPG, SEC22B, HGS, EXOC8, YWHAG, NSF, CALR, RAP1GDS1, CHMP1A, RASL11A, EIF2B4, RAB18, ATP6V1H, MAP2K4, KIF20B, VAV2,
VAPB, GLYR1, ZNF546, COPB1, DCTN3, ASAH1, ZFYVE1, ERCC6, DNM2, ZFPL1, MAPK8, SNX4, GNA11, LIN7C, UBC, MAPK7, PKN2, SCARB2, LRP10, ARHGAP35, ZWINT, ATP6V0D1, EIF2B3, ACTN4, MYOF,
TRIM24, VPS51, ARF1, RAC1, BAZ1B, CENPF, VPS33A, ILKAP, USP8, CDC42BPB, SUMO1, SYNE2, MAD2L1, ATP6V1B2, RAB8A, ATG5, RAP2B, CFL1, TLN1, TPX2, RHEB, XPOT, STARD5, CACYBP, MYH9,
GNB1, STEAP3, DIDO1, VIPAS39, BIN1, CDIPT, PGAM5, RAB1A, RAB21, SLC25A33, SMC1A, PTPN1, SNX14, CNN2, OSBP, VTA1, RAB6A, PDCD6, CAB39, EPB41L2, PIK3R1, BCAP31, STOML2, AIDA, ADAM10,
RABEP1, ACOT11, RAB35, CDC5L, XPO7, GOSR1, ERGIC1, GNAI2, TAP1, SNRPA1, SNX13, VPS25, MVP, EPS8L2, SPECC1L, PLEKHH1, CENPV, IQGAP1, EXOC2, RAB5A, VAMP7, VPS35, DYNC1I2, ARHGEF10L, UHRF1,
RINT1, CHD3, TMED10, AHNAK, PTK2, PCGF6, RNF17, TXLNA, PIK3C2B, KHDRBS2, HMX3, PIN1, IQGAP2, FNBP1L, BLOC1S6, WDHD1, ADRM1, VPS4B, RAB10, SMAD4, GRIPAP1, SEPTIN7, DGKK, STAG1, SCP2,
PLEKHF2, MAP2K3, CTNNB1, TJP2, RACGAP1, RUVBL2, BCCIP, ARL1, GNAI1, SAR1A, VPS16, IQGAP3, TEC, RNF11, RIMS1, MCM2, ANXA2, YWHAH, STX18, NRBP1, RAB33B, RHOA, LGR5, RAB43, URGCP,
PHC2, ANXA3, VPS36, AP2A1, SNX12, STXBP2, TRRAP, USP49, PHC3, PPP1R7, STX4, RAB13, ULK3, SACM1L, YWHAB, RABL3, RANBP17, ARL8A, RAB7A, CCDC50, SLC25A5, CPNE3, CDC42, RAB17, RNF32,
CPNE1, CTNND1, COG4, ERLIN2, ATP6V1E1, RABAC1, VAMP3, USP9X, ATP6V1A, SEPTIN14, GOSR2, PHB1, CHMP5, ATG7, EIF2B1, EXOC1, SNF8, ASPSCR1
